# SOX2-16767105

Organism: Mus musculus
Source: Enrichr library ESCAPE
Set type: gene sets from embryonic stem cell studies: binding targets, perturbation responses, interactions and screen hits
Resource: http://www.maayanlab.net/ESCAPE/

Up-regulated or higher (431):
1700030P01Rik 1700097N02Rik 2010320M18Rik 2310010J17Rik 2410006F04Rik 2410006H16Rik 2500002B13Rik 2610318N02Rik 2810408A11Rik 4921513H07Rik 4930444M15Rik 4933404O12Rik 9330199F22Rik A2m Abtb1 Abtb3 Acap1 Acot1 Acp6 Acsl1 Acss1 Actn3 Actr3b Acy1 Adap1
Adgre5 Adm2 AI467606 Aire AK3L1 Akr1b1 Aldh18a1 Aldh2 Aldoc Ankrd10 Ano9 Anp32a Aplp1 Apobec3 Apoe Arhgap45 Armcx1 Armcx2 Arrb2 Arrdc2 Arrdc4 Asns AU015738 AU020094 AU042410
Aurkc B4galnt4 BC021614 BC032203 Bcat1 Blnk Bnc2 Bnip3 Btbd2 Hpca Cacybp Calca Calml4 Cbln1 Ccdc3 Ccdc61 Ccnd1 Cenpw Cep55 Cfap20 Chac1 Chn1 Cklf Clcn6 Clmb
Cnpy1 Cobl Coq8a Cox6b2 Coxfa4l2 Cpt1a Crabp1 Crmp1 Crtac1 Csad Ctbp2 Cyp11a1 Cyp2s1 D15Ertd55e D16Ertd472e D18ERTD232E D630039A03Rik D630050G16Rik Dalrd3 Dapp1 Dctpp1 Ddc Dhodh Dhtkd1 Dmac2
Dmrt1 Dmtn Dnajc6 Dppa3 Dppa4 Dpys Dtx1 Dvl2 E2f8 Eef1e1 Eefsec Egr1 Enoph1 Enox1 Epdr1 Epha4 Ephb3 Ephx1 Ephx2 Espl1 Esrp1 Esrrb Esyt1 Etaa1 Etv4
Etv5 Evc Fam241b Fam25a Fblim1 Fbxo15 Fbxo2 Fbxo31 Fbxo5 Fgf15 Fgf17 Fgf4 Frs3 Fzd10 Fzd5 Gas5 Gbx2 Gcat Gdap10 Gfod1 Gldc Gli2 Gls2 Gmpr Gna14
Gnpnat1 Gpaa1 Gpc3 Gsta4 Gtf2a1l Gtsf1 Gtsf1l Hdac11 Helb Hexb Hibadh Hk2 Hmces Hook2 Hpdl Hsd17b14 Hsf2bp Hus1 Ifi30 Ifitm1 Ifitm2 Ift80 Igsf21 Il17rd Ildr1
Impa2 Inhbb Itpka Jam2 Kank3 Kbtbd11 Kcnh2 Kcnk5 Kdm3a Kel Khdrbs3 Kit Klc3 Klf10 Klf2 Klf4 Klk8 Kndc1 Krt42 Lama1 Lap3 Laptm4b Lck Ldb1 Ldhb
Lef1 Liph Lrp2bp Lrrc34 Lsm14b Ltbp4 Ly6g6d Ly6g6e Fez1 Manba Map6 Mapk4 Mast3 Matcap1 Mcam Mcf2 Mcf2l Mcm3ap Mdc1 Mesp2 Mfng Mical1 Mid1ip1 Miip Mkrn1
Morc1 Mov10 Mri1 Mrpl47 Mms19 Msantd3 Msc Mutyh Mybl2 Mycn Myl7 Myo1f N4bp3 Naa30 Naa38 Naip3 Ncapd2 Ndrg2 Ndufaf6 Ndufb11b Nefh Nfu1 Nherf1 Nhlrc1 Nipsnap1
Nme7 Nmnat2 Noct Nos3 Notch4 Notum Noxred1 Nphs1 Nr0b1 Nr5a2 Nrm Ntn1 Nudt19 Nup133 Ooep Orai3 Otx2 Parp1 Patl2 Pax6 Pck2 Pcolce2 Pcyt1b Pdk1 Pdzd4
Pecam1 Pecr Pepf Pfkl Pfkp Pgk1 Pgm2 Phc1 Pif1 Pim3 Pipox Pla2g12a Pla2g1b Plaat3 Platr10 Plcg1 Pole Poli Polr3b Polr3gl Porcn Ppm1j Ppp1cb Prdm5 Prelid2
Prorp Prps1 Prps2 Prss36 Prune2 Psat1 Psma8 Psph Ptch2 Ptpn6 Ptrh1 Pycr1 Qdpr Rab33a Rad51c Rara Rasgrp2 Rbp1 Rcor2 Rdm1 Retsat Rhebl1 Rmnd5b Rnaseh2a Rnf125
Rnf138 Rpap1 Rpl3 Rpp25 Rps6ka2 Ruvbl1 Ryr3 Sap30 Sapcd2 Sbk1 Tdh Sema4a Sema5b Septin1 Sf3b2 Sfrp2 Spp1 Sh3gl2 Shmt1 Sigirr Slc12a8 Slc16a3 Slc17a9 Slc27a2 Slc29a1
Slc2a3 Slc2a8 Slc47a1 Slc7a3 Smarcd3 Sms Smtnl2 Snhg12 Snhg6 Snhg8 Snord22 Socs2 Sod2 Sox15 Sox2 Sox21 Spink1 Spout1 Spry2 Spry4 Sptbn4 Srsf7 St8sia1 Stag3 Stmn1
Stmn2 Stoml1 Sugp2 Syce2 Syce3 Taf1d Tbc1d10c Tcea3 Tcf15 Tcl1 Tdrd12 Tfap4 Tgif1 Tgm3 Thy1 Tle5 Tm4sf5 Tmc6 Tnfsf13 Tnk1 Trh Trim13 Trim2 Trim63 Triml1
Tspan7 Tst Tuba4a Tubb3 Tvp23b Tyro3 Ube2t Ubxn11 Ulk1 Upp1 Urah Urb1 Usp28 Utf1 Vax2 Vegfc Wasf1 Wdr5 Xrcc5 Zbtb8a Zfas1 Zfp296 Zfp42 Zfp428 Zfp532
Zfp653 Zfp740 Zfp819 Zic3 Zswim1 Zswim4

Down-regulated or lower (713):
1600025M17Rik 2200002D01Rik 5730526G10Rik 6030432P03Rik 8030474K03Rik 9330159N05Rik 9930012K11Rik A130038J17Rik AA416451 AA517132 AA517471 Aak1 Abhd2 Abhd5 Acadvl Acbd3 Acta1 Actc1 Actn2 Adam10 Adgrf5 Adgrl2 Adra2b Afap1 Afap1l1
Afap1l2 Aggf1 Ago2 Ahnak AI314180 AI597468 AI785031 AI845619 AI848100 AI987986 Aif1l Ak3 Akap9 Akt1 AL022780 AL024213 AL118294 Amfr Ammecr1l Amotl2 Ankrd1 Anxa1 Anxa2 Anxa3 Anxa4
Anxa5 Ap1s2 Apobec2 App Arfgap2 Arhgap21 Arhgap29 Arhgap5 Arhgap8 Arhgdib Arhgef16 Arhgef17 Arhgef5 Arid3a Arl4c Arpc2 Arpc5 Arsi Ascl2 Asl Ate1 Atf3 Atp11a AU015559 AU015836
AU018574 AW743107 Axl B2m B3gnt5 B930069K15Rik Baiap2l1 Basp1 Batf3 Bbx BC016423 BC031361 Bcl11b Bcl2l11 Bcor Bend4 Bgn Bhlhe40 Bicd2 Bmi1 Bmp1 Bmpr1a Bmpr2 Bpnt2 Btbd7
Btg2 C130058N19 C130073F10Rik C78339 Ca2 Ca3 Ca4 Cacnb3 Calcoco2 Cald1 Calm3 Camk1 Camk2a Camsap2 Cand2 Capg Capn1 Capn2 Card10 Casd1 Cavin1 Cbx4 Cbx5 Ccdc80 Ccm2
Ccn1 Ccn2 Cd151 Cd164 Cd82 Cda Cdc42ep1 Cdc42ep5 Cdc50a Cdh5 Cdk12 Cdkn1a Cdkn1c Cdkn2a Cdkn2b Cebpb Cebpd Cers2 Cfl2 Chpf2 Chst1 Chst11 Chst5 Cited1 Cited2
Cited4 Cldn4 Cldn6 Cldn7 Cldnd1 Clic1 Clic4 Cln6 Clu Cnn1 Cnn2 Cog7 Col13a1 Col1a1 Col1a2 Col4a1 Col4a2 Col5a1 Col5a2 Commd3 Cpe Cpeb4 Creb3 Crlf2 Crxos
Csde1 Csf1 Csf2ra Csnk1g1 Csrp1 Ctsb Ctsc Ctsl Cul7 Cyba Cyp7b1 D030041H20RIK D14Mgi24 D17Mgi15 D230040A04Rik D2Ertd612e D3Ertd452e D3Wsu167e D7Ertd602e D7Zem2 Dab2 Dag1 Dbndd2 Dcaf12l1 Ddx3x
Ddx4 Dennd2b Dennd5a Desi2 Dhrs3 Diaph3 Dkk1 Dlg1 Dlx3 Dmkn Dnajb2 Dpysl2 Dsg2 Dsp Dst Dusp1 Dusp14 Dusp3 Dusp4 Dusp8 Dusp9 Dynll2 Dynlt3 Dyrk2 Dysf
Dzip1l E430010N07Rik Ecm1 Efhd2 Efna5 Efnb1 Ehd1 Ehd2 Eif4g3 Elf3 Elmo3 Eloa Elovl1 Emp2 Eno3 Epb41l1 Epc2 Errfi1 Esx1 Etl4 Ets2 Etv3 Exoc3l4 Exoc5 F11r
Fam20b Fam89a Fam90a1b Fbxl12 Fcgrt Fem1b Fgfbp1 Fgfr2 Fhdc1 Fhl2 Flnb Flnc Fndc3b Folr1 Fos Foxo4 Frmd4b Frmd6 Fst Fstl1 Fthl17a Fut2b Fyttd1 Fzd2 Gadd45g
Gap43 Gas1 Gas2l1 Gas2l3 Gata2 Gbp2 Gbp2b Gchfr Gdap5 Gfpt1 Gja1 Gjb2 Gjb3 Gjb5 Glipr2 Glis2 Glrx Gng10 Gng12 Gng13 Gpat2 Gpc1 Gpc4 Gprc5c Gpx3
Gsn Gstm2 Gstm5 Gyg1 H1f2 Hbegf Hcfc1r1 Helz Hic2 Hipk3 Hmgn3 Hmgn5 Hmox1 Cpd Hoxa1 Hpn Hspa1b Hspb2 Dap Id2 Ift43 Igdcc4 Igf2os Igfbp3 Igfbp4
Igfbp6 Ilk Ino80d Inpp5a Ints6 Iqgap1 Iqsec1 Irak3 Irf2bp2 Irgm1 Irx3 Itga3 Itga6 Itgav Itgb5 Itm2a Itm2c Itpripl2 Josd2 Jph2 Jun Kalrn Kazn Kctd10 Kctd15
Kctd9 Khdc3 Kirrel1 Klc1 Klf6 Klf7 Klhl13 Kmt2c Kmt5a Kpna4 Kremen1 Krt18 Krt19 Krt7 Krt8 Lactb Lamc1 Larp4 Ldlrap1 Letmd1 Lgals1 Lgals6 Lgals7 Lgals9 Lgalsl
Lgmn LHFP Lif Limch1 Limd1 Llgl2 Lmna Lonrf3 Lpar1 Lpgat1 Lpl Lpp Lrrn4 Lrp10 Lrp2 Lrrfip1 Lsr Ltb Ltbr Lxn Ly6a Lyn Lzic Magea9 Man2a1
Mb21d2 Mbnl3 Mdfi Mdm2 Med1 Med13 Med22 Metrnl Mettl26 Mex3b Mfn2 Mgat4b Mgll Mib1 Micall1 Micu1 Micu2 Mmd Mmp14 Mmp23 Mmp9 Morc4 Mpc2 Pfn2 Mpzl1
Mrc2 Mrps6 Msl3 Mt4 Mta3 Mtmr4 Mtnr1b Mvp Mxra8 Myh10 Myl4 Myl9 Myo1c Naglu Nbeal1 Nckap1 Ncoa2 Nnat Myc Nol4l Notch2 Nptn Nqo1 Nrip1 Nrk
Nts Nuak1 Nudt18 Nxf7 Obsl1 Id3 Or1x2 Ormdl3 Osbpl9 Palld Pard6b Parm1 Parva Pawr Pbx1 Pcgf5 Pdgfa Pdgfc Pdgfrb Pdlim2 Pdlim7 Pea15a Peg10 Perp Phlda1
Phlda2 Phldb2 Phlpp2 Pik3r3 Pip5k1a Pitx2 Pknox2 Plac1 Plaur Plbd1 Plekhg2 Plet1 Plin2 Plk2 Pls3 Pmm2 Pofut4 Pou3f1 Ppig Ppp1r12a Ppp2r5e Prag1 Pramel13 Mbp Prickle1
Prkcz Prkd2 Prmt2ip Prnp Prom1 Prph Prr5l Prrx2 Prss8 Prtg Psmb10 Psme2 Pstpip1 Ptges Ptgr1 Ptgs2 Ptpn11 Ptpn12 Ptpn21 Purb Pxdc1 Pmp22 R3hcc1 Rab10 Rab33b
Ramp2 Rap1b Rap2c Rapgef2 Rasl11b Rbm4 Rbms1 Rcor1 Rdh10 Reep3 Rell1 Rev3l Rexo2 Rflnb Rgcc Rhbdf1 Rhob Rhoc Rhou Rhox5 Rhox6 Rhox9 Rian Rin3 Ripor1
Rnf11 Rnf128 Zfp36 Rnf144b Rock1 Rragd Rras2 Rreb1 Rtn4rl1 Ryk S100a11 S100a6 Sack1g Sack1h Sbsn Sct Scyl2 Selenoi Selenon Selenot Sema4c Senp1 Septin4 Septin8 Serpinb9
Serpinb9b Serpinb9f Serpine1 Serpine2 Serpinf1 Serpinh1 Sertad4 Setd2 Setd7 Sfmbt2 Sgce Sgms1 Sh3glb1 Sh3pxd2a Shb Shisa4 Shroom3 Slain2 Slc25a10 Slc25a20 Slc25a24 Slc35a3 Slc35b3 Slc38a4 Slc38a6
Slc40a1 Slc4a2 Slc5a5 Slf2 Slmap Smchd1 Smpd1 Snx33 Snx7 Snx9 Sorbs1 Sox3 Sox4 Sparc Speg Sri Ssbp3 Ssh1 St3gal2 Steap3 Stx2 Suox Suv39h1 Tab2 Tab3
Tada1 Taf7l Tagln Tapbp Tax1bp3 Tceal9 Tcf12 Tcim Tcpm1 Tdrp Tead3 Tead4 Tesk1 Tfap2c Tfdp1 Tgfbi Tgfbr2 Tgm2 Thbs1 Tinagl1 Tln1 Tmbim1 Tmcc1 Tmcc3 Tmed3
Tmed4 Tmed5 Tmem129 Tmem150a Tmem37 Tmem98 Tmx1 Tnfrsf19 Tnfrsf1a Tnnc1 Tnnt1 Tob1 Togaram1 Top1 Tor1b Lcp1 Tpcn1 Tpd52l1 Tpm1 Tpm2 Tpm4 Tppp3 Trim47 Trpv2 Ttc39a
Tubb6 Ube2f Ube2h Ube2j1 Ubxn2a Unc5b Usp2 Usp34 Vamp8 Vcl Vezf1 Vgll3 Vill Vnn1 Vsir Vwa5a Wbp1l Wls Wnk1 Wnt4 Wnt7b Wnt9a Wwtr1 Xiap Yy1
Zbtb10 Zbtb7c Zdhhc9 Zfand3 Zfp513 Zfp655 Zfp715 Zfp809 Zmym5 Zswim8 Zwint Zxda Zyx

Study: PMID:16767105
